Organism: Caenorhabditis elegans
Source: WormEnrichr library GO Molecular Function AutoRIF Predicted zscore
Set type: genes predicted for the term from their co-expression with genes already linked to it

Genes (200):
abts-3, acy-1, aex-3, apl-1, atgp-1, attf-4, B0198.3, bam-2, bug-1, C02B10.3, C11E4.6, C17H11.6, C34F6.10, camt-1, cca-1, ccb-1, cfi-1, che-12, che-3, ckk-1, ckr-2, cla-1, clip-1, cpna-5, ctbp-1,
daf-19, daf-5, ddr-2, dep-1, dgk-1, dgk-3, DH11.5, din-1, dip-2, dlk-1, dmsr-1, dnbp-1, dop-5, dsh-1, dyc-1, dyn-1, dys-1, egl-10, egl-19, egl-2, egl-30, egl-44, egl-8, exc-5, exc-7,
F10E7.9, F21D12.3, F26F12.3, F28C1.3, F28E10.1, F32B5.7, F33G12.6, F43B10.1, F54E4.3, F57A8.1, fln-2, fmil-1, frm-3, frm-7, gbb-1, gfrl-1, gid-2, gpcp-1, grk-1, H10E21.5, H11E01.3, hda-4, hif-1, hlb-1, hlh-30,
ilcr-1, inx-1, jac-1, jip-1, jmjd-3.1, jnk-1, jph-1, K02A6.3, K05F1.6, K09F5.6, kin-1, kin-2, kin-29, klc-2, klp-4, kpc-1, ldb-1, let-526, lev-10, lgc-39, lin-14, lin-17, lin-2, lin-59, M02E1.1,
madd-2, magu-2, max-1, mef-2, mig-10, mig-38, mig-39, miz-1, mpz-1, nca-2, nep-11, nep-21, nep-26, nhr-1, nhr-3, nhr-88, nlg-1, nlr-1, nrx-1, olrn-1, pac-1, pde-4, pef-1, pitp-1, plc-1,
plx-2, ptl-1, ptp-1, ptp-3, qui-1, R04E5.8, rbf-1, rgs-6, rhgf-1, rig-1, rig-3, rpm-1, rpy-1, sad-1, scd-1, sem-4, shn-1, sipa-1, slo-1, sma-9, spc-1, spv-1, sup-12, sup-37, syd-1,
T12A7.2, T13H5.1, T23F2.2, T28D6.4, tag-278, tax-6, tmc-1, toca-1, tom-1, tpa-1, trk-1, twk-2, unc-1, unc-10, unc-103, unc-104, unc-13, unc-14, unc-16, unc-18, unc-2, unc-36, unc-41, unc-43, unc-44,
unc-49, unc-53, unc-68, unc-70, unc-73, unc-77, unc-79, unc-80, unc-82, unc-83, unc-9, vab-3, vhp-1, W03G11.4, W06H8.6, wdfy-3, Y43F8C.3, Y54G2A.26, Y64G10A.7, zag-1, ZC190.4, zfh-2, zfp-1, ZK287.1, zoo-1

Gene list: MAP kinase kinase kinase activity (GO:0004709)
